Organism: Homo sapiens
Source: GTRD 20.06 (part 3 of 4)
Method: at least one ChIP-seq meta-cluster of the factor in the promoter, -1000 to +100 bp from the transcription start site

Bound genes, continued:
KANK1-AS1, KANK3, KANK4, KANSL1, KANSL1-AS1, KANSL1L, KANSL2, KANSL3, KANTR, KARS1, KAT2A, KAT5, KAT6A, KAT6B, KAT7, KAT8, KATNA1, KATNAL2, KATNB1, KATNBL1, KATNIP, KAZALD1, KAZALD1-DT, KBTBD11-OT1, KBTBD2,
KBTBD3, KBTBD4, KBTBD6, KBTBD6-DT, KBTBD7, KBTBD8, KCNAB2, KCNB1, KCNC1, KCNC3, KCNE3, KCNH6, KCNIP2-AS1, KCNK12, KCNQ1OT1, KCNQ2, KCTD10, KCTD11, KCTD13, KCTD14, KCTD16, KCTD18, KCTD2, KCTD20, KCTD21-AS1,
KCTD3, KCTD5, KCTD6, KCTD7, KCTD9, KDELR1, KDELR2, KDM1A, KDM1B, KDM2A, KDM2B, KDM3A, KDM3B, KDM4A, KDM4B, KDM4C, KDM4D, KDM5B, KDM5C, KDM5D, KDM6A, KDM6B, KDM7A, KDM7A-DT, KDM8,
KDSR, KEAP1, KGD4, KHDC4, KHDRBS1, KHDRBS3, KHK, KHNYN, KHSRP, KIAA0513, KIAA0586, KIAA0753, KIAA1143, KIAA1191, KIAA1217, KIAA1586, KIAA1671, KIAA2013, KICS2, KIDINS220, KIF11, KIF12, KIF14, KIF15, KIF16B,
KIF18A, KIF18B, KIF1B, KIF1C, KIF20A, KIF20B, KIF21A, KIF21B, KIF22, KIF27, KIF2A, KIF2C, KIF4A, KIF5B, KIF7, KIF9, KIFAP3, KIFBP, KIFC1, KIFC2, KIFC3, KIN, KISS1R, KITLG, KIZ,
KLB, KLC1, KLC4, KLF10, KLF11, KLF13, KLF16, KLF3, KLF6, KLF7, KLHDC1, KLHDC10, KLHDC2, KLHDC3, KLHDC4, KLHDC7A, KLHL11, KLHL12, KLHL18, KLHL20, KLHL21, KLHL24, KLHL25, KLHL26, KLHL27,
KLHL28, KLHL38, KLHL5, KLHL7, KLLN, KLRG1, KMT2D, KMT2E, KMT5A, KMT5B, KMT5C, KNL1, KNOP1, KNTC1, KPNA2, KPNA3, KPNA4, KPNA5, KPNA6, KPNB1, KPNB1-DT, KPTN, KRABD2, KRABD3, KRABD4,
KRABD5, KRAS, KRCC1, KRI1, KRIT1, KRR1, KRT10, KRT10-AS1, KRT18, KRT19, KRT23, KRT8, KRTAP5-14P, KRTAP5-5, KRTAP5-7, KRTAP5-AS1, KSR1, KTI12, KTN1, KTN1-AS1, KXD1, KYAT1, KYAT3, KYNU, L2HGDH,
L3HYPDH, L3MBTL1, L3MBTL2, LACC1, LACTB2, LAD1, LAMB1, LAMB2, LAMP1, LAMP2, LAMTOR1, LAMTOR2, LAMTOR4, LAMTOR5, LAMTOR5-AS1, LANCL1, LANCL2, LAP3, LAPTM4A, LAPTM4B, LARGE1, LARP1, LARP1B, LARP4, LARP4B,
LARP4B-DT, LARS1, LARS2, LASP1, LATS1, LATS2, LBHD1, LBR, LBX2-AS1, LCA5, LCA5L, LCAT, LCDR, LCMT2, LCN15, LCORL, LDAH, LDB1, LDHA, LDHD, LDLR, LDLRAD1, LDLRAD4, LEAP2, LEMD2,
LEMD3, LENG1, LENG8, LENG8-AS1, LENG9, LEO1, LETM1, LETM2, LETMD1, LFNG, LGALS1, LGALS2, LGALS3, LGALS3BP, LGALS8, LGALS8-AS1, LGALSL, LGMN, LGR4, LGR5, LHFPL2, LHFPL5, LHPP, LHX6, LIAS,
LIAT1, LIF, LIFR, LIFR-AS1, LIG1, LIG3, LIG4, LIME1, LIMK2, LIMS1, LIN28B, LIN37, LIN52, LIN54, LIN7C, LIN9, LINC-PINT, LINC00240, LINC00242, LINC00261, LINC00316, LINC00339, LINC00467, LINC00485, LINC00528,
LINC00607, LINC00652, LINC00662, LINC00667, LINC00680, LINC00685, LINC00863, LINC00869, LINC00870, LINC00886, LINC00910, LINC00921, LINC00933, LINC00957, LINC00958, LINC01003, LINC01022, LINC01089, LINC01091, LINC01101, LINC01124, LINC01126, LINC01128, LINC01132, LINC01144,
LINC01270, LINC01271, LINC01273, LINC01275, LINC01285, LINC01315, LINC01399, LINC01409, LINC01426, LINC01431, LINC01485, LINC01511, LINC01547, LINC01549, LINC01569, LINC01572, LINC01586, LINC01607, LINC01629, LINC01635, LINC01716, LINC01767, LINC01770, LINC01775, LINC01778,
LINC01820, LINC01843, LINC01844, LINC01852, LINC01909, LINC01970, LINC01972, LINC02008, LINC02015, LINC02018, LINC02028, LINC02139, LINC02166, LINC02210, LINC02210-CRHR1, LINC02226, LINC02259, LINC02280, LINC02288, LINC02331, LINC02356, LINC02363, LINC02366, LINC02371, LINC02453,
LINC02476, LINC02482, LINC02525, LINC02541, LINC02542, LINC02569, LINC02593, LINC02614, LINC02724, LINC02762, LINC02800, LINC02851, LINC02880, LINC02889, LINC02950, LINC02983, LINC02985, LINC02987, LINC03009, LINC03011, LINC03034, LINC03064, LINC03065, LINC03100, LINC03146,
LIPA, LIPC, LIPG, LIPT1, LIPT2, LIPT2-AS1, LITATS1, LIX1L, LIX1L-AS1, LLGL1, LLGL2, LLPH, LLPH-DT, LMAN1, LMAN1L, LMAN2, LMAN2L, LMBR1, LMBR1L, LMBRD1, LMBRD2, LMCD1, LMF1, LMF2, LMLN,
LMNA, LMNTD2, LMO4, LMO7, LMTK2, LNCATV, LNCMB1, LNCOC1, LNCTAM34A, LNP1, LNPK, LNX2, LOC100128362, LOC100130612, LOC100288637, LOC100506235, LOC100506405, LOC100507053, LOC100507250, LOC100652758, LOC100996437, LOC100996660, LOC101927572, LOC101927687, LOC101927702,
LOC101928053, LOC101928525, LOC101928565, LOC101928893, LOC101929270, LOC101929408, LOC101929566, LOC101929609, LOC101929698, LOC102723324, LOC102724023, LOC102724159, LOC105274304, LOC105369167, LOC105369885, LOC105370103, LOC105370532, LOC105370921, LOC105371062, LOC105371083, LOC105371430, LOC105371824, LOC105372295, LOC105372430, LOC105372480,
LOC105372705, LOC105374308, LOC105375992, LOC105377134, LOC105377261, LOC105377329, LOC105379109, LOC107984851, LOC107984948, LOC107986277, LOC122526780, LOC124900275, LOC124900291, LOC124900322, LOC124900339, LOC124900372, LOC124900430, LOC124900476, LOC124901355, LOC124901405, LOC124901582, LOC124902453, LOC124902769, LOC124902923, LOC124903031,
LOC124903387, LOC124903567, LOC124903629, LOC124903667, LOC124904048, LOC124904072, LOC124904154, LOC124904242, LOC124904613, LOC124904634, LOC124904642, LOC124904686, LOC124904695, LOC124904795, LOC124904890, LOC124905119, LOC124906712, LOC124907725, LOC124909425, LOC127814295, LOC388282, LOC389602, LOC730098, LOH12CR2, LONP1,
LONRF1, LONRF3, LOX, LPAR6, LPCAT1, LPCAT2, LPCAT3, LPGAT1-AS1, LPIN1, LPIN2, LPIN3, LPP, LPXN, LRAT, LRATD1, LRATD2, LRCH3, LRCH4, LRFN3, LRFN4, LRG1, LRIF1, LRIG2, LRIG2-DT, LRMDA,
LRP1, LRP10, LRP11, LRP12, LRP2BP, LRP3, LRP4, LRP4-AS1, LRP6, LRPAP1, LRPPRC, LRR1, LRRC1, LRRC20, LRRC23, LRRC27, LRRC28, LRRC37A3, LRRC37A5P, LRRC40, LRRC41, LRRC42, LRRC45, LRRC46, LRRC47,
LRRC4C, LRRC51, LRRC56, LRRC58, LRRC59, LRRC61, LRRC71, LRRC75B, LRRC8A, LRRC8B, LRRC8D, LRRC8E, LRRD1, LRRFIP2, LRRIQ3, LRRTM3, LRSAM1, LRWD1, LSM1, LSM10, LSM11, LSM12, LSM14A, LSM14B, LSM2,
LSM4, LSM5, LSM7, LSM8, LSP1, LSP1P4, LSR, LSS, LTA4H, LTAP1, LTB4R2, LTBP3, LTBR, LTO1, LTV1, LUC7L, LUC7L2, LUC7L3, LUCAT1, LURAP1L, LUZP1, LY6G5C, LYAR, LYNX1, LYPD5,
LYPLA1, LYPLA2, LYPLAL1, LYPLAL1-DT, LYRM1, LYRM2, LYRM7, LYSET, LYSMD1, LYSMD3, LYSMD4, LYST, LYZ, LZTR1, LZTS2, LZTS3, M6PR, MAB21L3, MACIR, MACO1, MACROD1, MACROH2A1, MAD1L1, MAD2L1BP, MADD,
MAEA, MAF1, MAFA, MAFB, MAFF, MAFG, MAG, MAGED1, MAGEF1, MAGI1, MAGI2, MAGI2-AS3, MAGI3, MAGOHB, MAGT1, MAHAC, MAIP1, MAK, MAK16, MALAT1, MALSU1, MALT1, MAML1, MAML3, MAN1A1,
MAN1A2, MAN1B1, MAN1B1-DT, MAN2A1, MAN2A2, MAN2B1, MAN2B2, MAN2C1, MANBA, MANBAL, MANF, MANSC1, MAOA, MAOB, MAP1A, MAP1B, MAP1LC3B, MAP1S, MAP2K1, MAP2K2, MAP2K3, MAP2K4, MAP2K7, MAP3K1, MAP3K11,
MAP3K13, MAP3K14, MAP3K15, MAP3K2, MAP3K2-DT, MAP3K3, MAP3K7, MAP3K8, MAP3K9, MAP3K9-DT, MAP4, MAP4K1, MAP4K3, MAP4K4, MAP4K5, MAP7D1, MAPDA, MAPK1, MAPK11, MAPK13, MAPK14, MAPK1IP1L, MAPK3, MAPK6, MAPK6-DT,
MAPK7, MAPK8, MAPK8IP2, MAPK8IP3, MAPKAP1, MAPKAPK3, MAPKAPK5, MAPKAPK5-AS1, MAPKBP1, MAPRE1, MAPRE2, MARCHF3, MARCHF4, MARCHF5, MARCHF6, MARCHF6-DT, MARCHF7, MARCHF8, MARCHF9, MARCKS, MARCKSL1, MARF1, MARK3, MARK4, MARS1,
MARS2, MARVELD2, MASP1, MASP2, MAST1, MAST3, MAST4, MASTL, MAT1A, MAT2A, MAT2B, MATCAP1, MATCAP2, MATK, MATR3, MAU2, MAVS, MAX, MAZ, MBD1, MBD2, MBD3, MBD4, MBD5, MBD6,
MBIP, MBL2, MBLAC1, MBLAC2, MBNL1, MBNL2, MBNL3, MBOAT7, MBP, MBTPS1, MBTPS2, MC5R, MCAM, MCAT, MCCC1, MCCC2, MCEE, MCF2L, MCFD2, MCL1, MCM2, MCM3, MCM3AP, MCM3AP-AS1, MCM4,
MCM5, MCM6, MCM8, MCM8-AS1, MCM9, MCMBP, MCOLN1, MCRIP1, MCRIP2, MCRS1, MCTS2, MCU, MCUB, MDC1, MDH1, MDH1B, MDH2, MDM2, MDM4, MDN1, MDP1, MEA1, MEAF6, MEAK7, MECP2,
MECR, MED1, MED10, MED12, MED13, MED14, MED15, MED15P9, MED16, MED17, MED18, MED21, MED22, MED23, MED24, MED26, MED28, MED28-DT, MED29, MED30, MED31, MED4, MED6, MED7, MED8,
MED9, MEF2A, MEF2D, MEGF8, MEGF9, MEIG1, MEIS1, MEIS2, MELK, MELTF, MEMO1, MEN1, MEPCE, MERTK, MESD, METAP1, METAP1D, METAP2, METRN, METTL13, METTL14, METTL14-DT, METTL15, METTL16, METTL17,
METTL18, METTL21A, METTL22, METTL23, METTL26, METTL27, METTL2A, METTL2B, METTL3, METTL4, METTL6, METTL8, METTL9, MEX3C, MEX3D, MFAP1, MFAP3, MFF, MFF-DT, MFGE8, MFN1, MFN2, MFSD1, MFSD11, MFSD12,
MFSD2A, MGA, MGAT1, MGAT2, MGAT4A, MGAT4B, MGAT5, MGME1, MGRN1, MGST1, MGST2, MGST3, MHENCR, MIA2, MIA3, MIB1, MIB2, MICA, MICAL3, MICALL2, MICB, MICOS10, MICOS10-DT, MICOS13, MICU1,
MICU2, MID1IP1, MIDEAS, MIDN, MIEF1, MIEF2, MIEN1, MIER2, MIER3, MIF, MIF4GD, MIF4GD-DT, MIGA1, MIGA2, MIIP, MILIP, MIMS2, MIMT1, MINCR, MINDY1, MINDY2, MINDY2-DT, MINDY3, MINK1, MINPP1,
MIOS, MIPEPP3, MIR1224, MIR1289-1, MIR1302-3, MIR130AHG, MIR148B, MIR153-1, MIR1538, MIR17HG, MIR181A2HG, MIR191, MIR1915, MIR1915HG, MIR193A, MIR194-2HG, MIR210, MIR210HG, MIR219A1, MIR22HG, MIR3142HG, MIR3178, MIR3180-4, MIR3180-5, MIR3181,
MIR3188, MIR3189, MIR3190, MIR320A, MIR34AHG, MIR3613, MIR3661, MIR3675, MIR3678, MIR3680-2, MIR375, MIR3912, MIR3913-1, MIR3928, MIR4258, MIR429, MIR4309, MIR4317, MIR4437, MIR4449, MIR4453HG, MIR4458HG, MIR4466, MIR4470, MIR4479,
MIR4505, MIR4515, MIR4519, MIR4521, MIR4522, MIR4530, MIR4716, MIR4727, MIR4733, MIR4734, MIR4754, MIR4757, MIR4795, MIR5087, MIR5093, MIR5188, MIR548AL, MIR548AW, MIR548H2, MIR5588, MIR5696, MIR5707, MIR6081, MIR618, MIR6853,
MIR7-3, MIR7-3HG, MIR7155, MIR760, MIR762HG, MIR7845, MIR7973-1, MIR9-3HG, MIR924HG, MIR933, MIS18A, MIS18BP1, MISFA, MITD1, MIX23, MIXL1, MKKS, MKLN1, MKLN1-AS, MKNK1, MKNK2, MKRN1, MKS1, MLEC, MLF2,
MLH1, MLH3, MLLT1, MLLT10, MLLT3, MLX, MLXIP, MLXIPL, MMACHC, MMADHC, MMADHC-DT, MMP14, MMP15, MMS19, MMUT, MNAT1, MNMIP1, MNS1, MNT, MNX1, MOAP1, MOB1A, MOB1B, MOB3A, MOB4,
MOCOS, MOCS1, MOCS2, MOCS2-DT, MOCS3, MOGAT1, MOGAT3, MOGS, MOK, MON1A, MON1B, MON2, MORC2, MORC3, MORF4L1, MORF4L2, MORN1, MORN2, MORN4, MORN5, MOSPD1, MPC1, MPC2, MPDU1, MPDU1-AS1,
MPG, MPHOSPH10, MPHOSPH8, MPHOSPH9, MPI, MPLKIP, MPND, MPPE1, MPST, MPV17, MPV17L, MPV17L2, MPZ, MPZL1, MPZL2, MPZL3, MRE11, MREG, MRFAP1, MRFAP1L1, MRFAP1L2, MRGBP, MRI1, MRM1, MRM2,
MRM3, MRNIP, MRNIP-DT, MROCKI, MROH1, MROH8, MRPL1, MRPL10, MRPL11, MRPL12, MRPL13, MRPL14, MRPL15, MRPL16, MRPL17, MRPL18, MRPL19, MRPL2, MRPL20, MRPL20-AS1, MRPL21, MRPL22, MRPL24, MRPL27, MRPL28,
MRPL3, MRPL30, MRPL32, MRPL33, MRPL34, MRPL35, MRPL36, MRPL37, MRPL39, MRPL40, MRPL42, MRPL43, MRPL44, MRPL45, MRPL46, MRPL47, MRPL49, MRPL50, MRPL51, MRPL52, MRPL53, MRPL55, MRPL57, MRPL58, MRPL9,
MRPS10, MRPS12, MRPS14, MRPS15, MRPS16, MRPS17, MRPS18B, MRPS18C, MRPS2, MRPS21, MRPS23, MRPS24, MRPS25, MRPS26, MRPS27, MRPS28, MRPS31, MRPS31P5, MRPS33, MRPS34, MRPS35, MRPS6, MRPS7, MRPS9, MRRF,
MRS2, MRTFA, MRTFB, MRTO4, MSANTD2, MSANTD2-AS1, MSANTD3, MSH2, MSH3, MSH5, MSH5-SAPCD1, MSL1, MSL2, MSMO1, MSRA, MSRB1, MSRB2, MST1, MST1L, MST1R, MSTO1, MSX1, MT1A, MT1E, MT1G,
MT1X, MT2A, MTA1, MTA2, MTA3, MTAP, MTARC1, MTARC2, MTBP, MTCH1, MTCL2, MTCO3P47, MTCP1, MTDH, MTERF1, MTERF2, MTERF3, MTERF4, MTF1, MTF2, MTFMT, MTFP1, MTFR1, MTFR1L, MTFR2,
MTG1, MTG2, MTHFD1L, MTHFD2, MTHFD2L, MTHFR, MTHFSD, MTIF2, MTIF3, MTLN, MTMR12, MTMR14, MTMR2, MTMR4, MTNAP1, MTO1, MTOR, MTR, MTRES1, MTREX, MTRF1L, MTRFR, MTRR, MTSS1, MTSS2,
MTTP, MTUS1, MTUS1-DT, MTX1, MTX2, MTX3, MUC1, MUS81, MUTYH, MVB12A, MVB12B, MVD, MVP, MXD1, MXD4, MXI1, MXRA8, MYADM, MYBBP1A, MYBL1, MYC, MYCBP, MYCBP2, MYCL, MYDGF,
MYG1, MYH10, MYH9, MYH9-DT, MYL12-AS1, MYL12A, MYL12B, MYL5, MYL6, MYL6B, MYL6B-AS1, MYLIP, MYNN, MYO15B, MYO18A, MYO19, MYO1B, MYO1C, MYO1E, MYO5C, MYO6, MYO7A, MYO9B, MYOM1, MYOM3,
MYORG, MYPOP, MYSM1, MZT1, MZT2A, MZT2B, N4BP1, N4BP2L1, N4BP2L2, NAA15, NAA16, NAA25, NAA30, NAA35, NAA38, NAA40, NAA60, NAA80, NAAA, NAALAD2, NAB1, NAB2, NABP1, NABP2, NACA,
NACA4P, NACC1, NADK2, NADSYN1, NAE1, NAF1, NAGA, NAGK, NAGLU, NAGPA-AS1, NAGS, NAIF1, NALF2, NAMPT, NAMPT-AS1, NANOS1, NANP, NANS, NAP1L1, NAP1L4, NAPA, NAPB, NAPG, NARF, NARF-AS2,
NARS1, NARS2, NASP, NAT1, NAT10, NAT8, NAT9, NATD1, NAXD, NBEAL1, NBEAL2, NBN, NBPF1, NBPF11, NBPF15, NBPF19, NBPF25P, NBPF3, NBPF9, NBR1, NBR2, NCAPD2, NCAPD2P1, NCAPD3, NCAPG,
NCAPG2, NCAPH2, NCBP1, NCBP2, NCBP2-AS1, NCBP2AS2, NCBP3, NCEH1, NCK1, NCK1-DT, NCKAP5L, NCOA2, NCOA3, NCOA4, NCOA5, NCOA6, NCOA7, NCOR1, NCSTN, NDC80, NDE1, NDEL1, NDFIP2, NDFIP2-AS1, NDOR1,
NDRG1, NDRG4, NDST1, NDST2, NDUFA10, NDUFA12, NDUFA13, NDUFA2, NDUFA3, NDUFA5, NDUFA6, NDUFA6-DT, NDUFA7, NDUFA8, NDUFA9, NDUFAB1, NDUFAF1, NDUFAF2, NDUFAF3, NDUFAF4, NDUFAF5, NDUFAF6, NDUFAF7, NDUFB1, NDUFB10,
NDUFB11, NDUFB2, NDUFB4, NDUFB5, NDUFB6, NDUFB7, NDUFB9, NDUFC1, NDUFC2, NDUFC2-KCTD14, NDUFS1, NDUFS2, NDUFS3, NDUFS4, NDUFS5, NDUFS6, NDUFS7, NDUFS8, NDUFV1, NDUFV1-DT, NDUFV2, NDUFV3, NEAT1, NECAB3, NECAP1,
NECAP2, NECTIN1, NECTIN2, NECTIN3, NEDD1, NEDD4, NEDD4L, NEDD9, NEIL2, NEIL3, NEK10, NEK11, NEK2, NEK2-DT, NEK3, NEK4, NEK5, NEK7, NEK8, NELFA, NELFB, NELFCD, NELFE, NEMF, NEMP1,
NEMP2, NEMP2-DT, NEPRO-AS1, NES, NET1, NEU1, NEU3, NEU4, NEURL2, NEURL3, NEURL4, NF1, NF2, NFAT5, NFATC2IP, NFATC3, NFATC4, NFE2L1, NFE2L1-DT, NFE2L2, NFIA, NFIB, NFIL3, NFIX, NFKB2,
NFKBIA, NFKBIB, NFKBID, NFKBIE, NFKBIL1, NFKBIZ, NFRKB, NFS1, NFU1, NFX1, NFXL1, NFYA, NFYB, NFYC, NGDN, NGEF, NGFR, NGLY1, NGRN, NHEJ1, NHERF1, NHERF2, NHLRC1, NHLRC3, NHP2,
NHSL1, NICN1, NID1, NIF3L1, NIFK, NIFK-AS1, NINL, NIP7, NIPA2, NIPAL1, NIPAL3, NIPBL, NIPSNAP1, NIPSNAP2, NIPSNAP3A, NISCH, NIT2, NKAIN1, NKAIN4, NKAP, NKAPD1, NKAPP1, NKD1, NKIRAS1, NKIRAS2,
NKPD1, NKRF, NKTR, NKX3-1, NKX3-2, NKX6-3, NLGN2, NLK, NLN, NLRC5, NLRP1, NLRP12, NMD3, NME1, NME1-NME2, NME2, NME6, NMNAT1, NMRAL1, NMRK1, NMT1, NMT2, NNT, NOA1, NOAZFP,
NOB1, NOC2L, NOC3L, NOC4L, NOCT, NOL11, NOL12, NOL3, NOL4L, NOL6, NOL7, NOL9, NOLC1, NOM1, NOMO1, NOMO2, NOMO3, NONO, NOP10, NOP14, NOP16, NOP2, NOP53, NOP56, NOP58,
NOP9, NOPCHAP1, NORAD, NOSIP, NOXA1, NOXO1, NPAS2, NPAT, NPC1, NPC1L1, NPC2, NPDC1, NPHP3, NPHP3-ACAD11, NPHP3-AS1, NPHP4, NPIPB2, NPL, NPLOC4, NPM1, NPM2, NPM3, NPPB, NPPC, NPRL3,
NPSR1-AS1, NPTN, NPTXR, NQO1, NQO1-DT, NQO2, NQO2-AS1, NR0B2, NR1D1, NR1D2, NR1H2, NR1H3, NR1H4, NR1I3, NR2C1, NR2C2, NR2C2AP, NR2F1, NR2F2, NR2F6, NR3C1, NR3C2, NR4A1, NR4A3, NR6A1,
NRARP, NRAV, NRBF2, NRBP1, NRDC, NRF1, NRIP1, NRL, NRM, NRP1, NRP2, NRSN2, NRSN2-AS1, NSA2, NSD2, NSD3, NSDHL, NSG2, NSL1, NSMCE1, NSMCE1-DT, NSMCE2, NSMCE3, NSMCE4A, NSMF,
NSRP1, NSUN2, NSUN3, NSUN4, NSUN5, NSUN6, NT5C, NT5C3A, NT5DC3, NTAN1, NTAQ1, NTHL1, NTMT1, NTNG2, NTPCR, NUAK2, NUB1, NUBP2, NUBPL, NUCB1, NUCB2, NUCKS1, NUCLEOLIN, NUDC, NUDCD1,
NUDCD2, NUDT1, NUDT13, NUDT16, NUDT16-DT, NUDT16L1, NUDT18, NUDT19, NUDT2, NUDT21, NUDT22, NUDT3, NUDT4, NUDT6, NUDT7, NUDT8, NUDT9, NUF2, NUFIP1, NUFIP2, NUMA1, NUP107, NUP133, NUP153, NUP160,
NUP188, NUP205, NUP214, NUP35, NUP42, NUP43, NUP50, NUP50-DT, NUP54, NUP58, NUP62, NUP62CL, NUP85, NUP88, NUP93, NUP93-DT, NUP98, NUPR1, NUS1, NUSAP1, NUTF2, NUTM1, NUTM2A-AS1, NUTM2B-AS1, NXF1,
NXN, NXPE3, NXT1, NXT2, OAF, OARD1, OAS1, OAT, OAZ1, OAZ2, OAZ3, OBSCN-AS1, OBSL1, OCEL1, OCIAD1, OCLN, ODAD1, ODAD4, ODC1, ODF2, OFD1, OGA, OGDH, OGDHL, OGFOD1,
OGFOD2, OGFR, OGFR-AS1, OGT, OIP5, OLA1, OLFM1, OLFM2, OMA1, ONECUT1, ONECUT2, OPA1, OPA3, OPLAH, OPN3, OPRM1, ORAI1, ORAI3, ORC1, ORC2, ORC3, ORC4, ORC5, ORMDL1, ORMDL2,
ORMDL3, OS9, OSBP2, OSBPL10, OSBPL11, OSBPL7, OSBPL8, OSBPL9, OSCAR, OSER1, OSER1-DT, OSGEP, OSGEPL1, OSGIN1, OSMR, OSR2, OST4, OSTF1, OSTM1, OTOP2, OTUB1, OTUB2, OTUD3, OTUD4, OTUD5,
OTUD6B, OTUD6B-AS1, OTUD7B, OTULIN, OTULIN-DT, OTX1, OVCA2, OVGP1, OXA1L, OXA1L-DT, OXLD1, OXNAD1, OXR1, OXSM, OXSR1, P2RX4, P2RX6, P2RX7, P3H1, P3H3, P4HA1, P4HA2, P4HB, PA2G4, PAAF1,
PABIR1, PABIR2, PABIR3, PABPC1, PABPC4, PABPN1, PACC1, PACRG, PACRGL, PACSIN2, PACSIN3, PAF1, PAFAH1B2, PAFAH1B3, PAGR1, PAH, PAICS, PAIP2, PAIP2B, PAK1IP1, PAK2, PAK4, PALB2, PALMD, PAM16,
PAN2, PAN3, PANK1, PANK2, PANK3, PANK4, PANX1, PAPOLA, PAPOLG, PAPSS1, PAQR4, PAQR7, PAQR9, PAQR9-AS1, PARAIL, PARD6A, PARD6B, PARD6G-AS1, PARG, PARGP1, PARK7, PARL, PARN, PARP1, PARP11,
PARP14, PARP16, PARP2, PARP3, PARP9, PARS2, PART1, PASK, PATJ, PATL1, PATL1-DT, PATL2, PATZ1, PAXBP1, PAXBP1-AS1, PBDC1, PBK, PBLD, PBRM1, PBX2, PBXIP1, PC, PCAT7, PCBD1, PCBD2,
PCBP1, PCBP1-AS1, PCBP2, PCBP4, PCCA, PCCB, PCDH9, PCDHB16, PCDHB2, PCDHB8, PCDHB9, PCDHGB4, PCED1A, PCF11, PCGF1, PCGF2, PCGF3, PCGF3-AS1, PCGF5, PCID2, PCIF1, PCK1, PCK2, PCLAF, PCMT1,
PCMTD1, PCMTD2, PCNA, PCNP, PCNT, PCNX1, PCNX3, PCNX4, PCNX4-DT, PCP4L1, PCSK1, PCSK4, PCSK9, PCTP, PCYOX1, PCYT1A, PCYT2, PDAP1, PDCD10, PDCD11, PDCD2, PDCD2L, PDCD4, PDCD5, PDCD6,
PDCD6IP, PDCD6IPP2, PDCD7, PDCL, PDCL3, PDE11A, PDE4A, PDE4C, PDE4D, PDE4DIP, PDE4DIPP6, PDE6D, PDE8A, PDF, PDGFB, PDGFRB, PDHA1, PDHB, PDHX, PDIA3, PDIA4, PDIA5, PDIA6, PDIK1L, PDK1,
PDK2, PDK4, PDLIM1, PDLIM5, PDLIM7, PDP2, PDPR, PDPR2P, PDRG1, PDS5A, PDS5B, PDSS1, PDSS2, PDXDC1, PDXDC2P, PDXDC2P-NPIPB14P, PDXK, PDXP, PDXP-DT, PDZD11, PDZK1IP1, PEBP1, PECR, PEF1, PEG10,
PEG3, PELATON, PELI1, PELO, PELO-AS1, PELP1, PELP1-DT, PEMT, PEPD, PER1, PER2, PER3, PERP, PEX1, PEX10, PEX11A, PEX11B, PEX12, PEX14, PEX16, PEX19, PEX2, PEX26, PEX3, PEX39,
PEX5, PFAS, PFDN1, PFDN4, PFDN5, PFDN6, PFKFB2, PFKFB3, PFKFB3-AS1, PFKFB4, PFN2, PGAM1, PGAM5, PGAP2, PGAP3, PGBD1, PGBD2, PGBD4, PGBD5, PGC, PGD, PGF, PGGT1B, PGK1, PGLS,
PGLS-DT, PGM1, PGM2, PGM2L1, PGM3, PGP, PGRMC1, PGRMC2, PGS1, PHACTR4, PHAF1, PHAX, PHB1, PHB2, PHC1, PHC3, PHETA1, PHF1, PHF10, PHF11, PHF12, PHF13, PHF14, PHF20, PHF21A,
PHF5A, PHF6, PHF7, PHF8, PHGDH, PHKA2, PHKB, PHKG2, PHLDA1, PHLDA3, PHLDB1, PHLDB2, PHLDB3, PHOSPHO1, PHPT1, PHRF1, PHTF2, PHYH, PHYHD1, PHYHIPL, PHYKPL, PI4K2A, PI4KA, PI4KAP2, PI4KB,
PIAS1, PIAS2, PIAS3, PIAS4, PIBF1, PICALM, PIDD1, PIERCE1, PIERCE2, PIEZO1, PIF1, PIGA, PIGB, PIGBOS1, PIGC, PIGF, PIGG, PIGH, PIGK, PIGL, PIGM, PIGN, PIGP, PIGS, PIGT,
PIGU, PIGV, PIGW, PIH1D1, PIH1D2, PIK3C2A, PIK3C2B, PIK3C3, PIK3CB, PIK3IP1, PIK3R1, PIK3R3, PIK3R4, PIKFYVE, PIM1, PIM2, PIM3, PIMREG, PIN1, PIN1-DT, PIN4, PINK1, PINX1, PIP4K2B, PIP4P1,
PIP4P2, PIP5K1A, PIP5K1B, PIP5K1C, PIPOX, PISD, PITHD1, PITPNA, PITPNB, PITPNC1, PITRM1, PITX3, PJA1, PJA2, PJVK, PKD1, PKD1L2, PKD1P6, PKD2, PKIB, PKIG, PKLR, PKM, PKMYT1, PKN2,
PKNOX1, PKP3, PKP4, PLA2G15, PLA2G4C, PLA2G4D, PLA2G4E-AS1, PLA2G6, PLAC8, PLAG1, PLAGL2, PLAUR, PLBD2, PLCD1, PLCG1, PLCXD1, PLCXD2, PLD1, PLD3, PLEC, PLEKHA3, PLEKHA6, PLEKHA7, PLEKHA8, PLEKHA8P1,
PLEKHB1, PLEKHB2, PLEKHF2, PLEKHG2, PLEKHG5, PLEKHH1, PLEKHH3, PLEKHJ1, PLEKHM1, PLEKHM1P1, PLEKHM3, PLEKHO2, PLGRKT, PLIN2, PLIN3, PLIN4, PLIN5, PLK1, PLK2, PLK3, PLK4, PLLP, PLOD1, PLOD2, PLOD3,
PLPBP, PLPP1, PLPP3, PLPP5, PLPP6, PLPP7, PLPPR1, PLRG1, PLS1, PLS3, PLSCR1, PLSCR3, PLSCR4, PLTP, PLXDC1, PLXNB1, PLXNB2, PLXNB3, PLXND1, PMAIP1, PMEL, PMF1, PMF1-BGLAP, PML, PMM1,
PMPCA, PMPCB, PMS1, PMS2, PMS2CL, PMS2P3, PMS2P4, PNCK, PNISR, PNKD, PNKP, PNMA1, PNMT, PNN, PNO1, PNP, PNPLA2, PNPLA3, PNPLA4, PNPLA6, PNPLA8, PNPO, PNPT1, PNRC1, PNRC1-DT,
PNRC2, POC1A, POC5, POFUT1, POFUT2, POFUT3, POFUT4, POGK, POGLUT1, POGLUT2, POGZ, POLA1, POLB, POLD1, POLD2, POLD3, POLD4, POLDIP2, POLDIP3, POLE, POLE2, POLE3, POLE4, POLG, POLG-DT,
POLG2, POLH, POLI, POLK, POLL, POLM, POLN, POLQ, POLR1A, POLR1C, POLR1E, POLR1F, POLR1G, POLR1H, POLR1HASP, POLR2B, POLR2C, POLR2E, POLR2F, POLR2G, POLR2H, POLR2I, POLR2J, POLR2J3-UPK3BL2, POLR2J4,
POLR2K, POLR2L, POLR2M, POLR3C, POLR3D, POLR3E, POLR3G, POLR3GL, POLR3H, POLR3K, POLRMT, POM121, POM121L2, POMK, POMP, POMT1, POMT2, PON2, POP1, POP4, POP5, POP7, POR, POT1, POTEF,
POU2AF1, POU2AF3, POU2F1, POU2F2, POU4F1, POU6F2, POU6F2-AS1, PPA1, PPA2, PPAN, PPAN-P2RY11, PPARD, PPARG, PPARGC1A, PPAT, PPCDC, PPCS, PPDPF, PPEF1, PPFIA3, PPFIBP1, PPFIBP2, PPHLN1, PPIA, PPIAP68,
PPIB, PPID, PPIF, PPIH, PPIL1, PPIL2, PPIL3, PPIL4, PPIP5K2, PPL, PPM1A, PPM1D, PPM1G, PPM1H, PPM1J, PPM1K, PPM1K-DT, PPM1M, PPM1N, PPME1, PPOX, PPP1CA, PPP1CB, PPP1CC, PPP1R10,
PPP1R12A, PPP1R12B, PPP1R12C, PPP1R13B, PPP1R13B-DT, PPP1R13L, PPP1R14B, PPP1R14B-AS1, PPP1R15A, PPP1R15B, PPP1R16A, PPP1R2, PPP1R21, PPP1R35, PPP1R37, PPP1R3C, PPP1R3D, PPP1R3E, PPP1R3F, PPP1R7, PPP1R8, PPP1R9A, PPP2CA, PPP2CB, PPP2R1A,
PPP2R1B, PPP2R2A, PPP2R3B, PPP2R3C, PPP2R5A, PPP2R5B, PPP2R5C, PPP2R5D, PPP2R5E, PPP3CA, PPP3CA-DT, PPP3R1, PPP4C, PPP4R2, PPP4R3A, PPP4R3B, PPP4R3B-DT, PPP5C, PPP6R1, PPRC1, PPT1, PPT2, PPT2-EGFL8, PPTC7, PPWD1,
PQBP1, PRADC1, PRANCR, PRAP1, PRC1, PRCC, PRCP, PRDM10, PRDM10-DT, PRDM11, PRDM2, PRDM4, PRDX1, PRDX2, PRDX3, PRDX6, PREB, PRELID1, PRELID2, PRELID3A, PREP, PREX1, PRH1, PRH1-PRR4, PRICKLE3,
PRIM1, PRIM2, PRIMA1, PRIMPOL, PRKAA1, PRKAB1, PRKAB1-AS1, PRKACA, PRKACB, PRKAG1, PRKAR1A, PRKAR2A, PRKAR2A-AS1, PRKCA, PRKCD, PRKCE, PRKCH, PRKCI, PRKCSH, PRKCZ, PRKD2, PRKDC, PRKG1-AS1, PRKN, PRKRA,
PRKY, PRLHR, PRLR, PRMT1, PRMT2, PRMT2IP, PRMT5, PRMT5-DT, PRMT6, PRMT7, PRMT9, PRNP, PROC, PROCA1, PROCR, PRODH2, PRORP, PRORSD1P, PROS1, PROSER1, PROSER2, PROSER3, PROX1, PROX1-AS1, PROZ,
PRP4K, PRPF18, PRPF19, PRPF3, PRPF38A, PRPF38B, PRPF39, PRPF39-DT, PRPF4, PRPF40A, PRPF40B, PRPF6, PRPF8, PRPS1, PRPS2, PRPSAP1, PRPSAP2, PRR11, PRR13, PRR14, PRR14L, PRR15, PRR3, PRR36, PRR4,
PRR5, PRR7, PRRC2A, PRRC2B, PRRC2C, PRRG1, PRRG2, PRRT1, PRRT1B, PRRT3-AS1, PRSS27, PRSS8, PRUNE1, PRXL2A, PRXL2B, PSAP, PSAT1, PSCA, PSD, PSD2-AS1, PSEN1, PSENEN, PSKH1, PSMA1, PSMA2,
PSMA3, PSMA4, PSMA5, PSMA6, PSMA7, PSMB1, PSMB10, PSMB3, PSMB4, PSMB5, PSMB6, PSMB7, PSMB8, PSMB9, PSMC2, PSMC3IP, PSMC4, PSMC6, PSMD11, PSMD12, PSMD14, PSMD14-DT, PSMD2, PSMD3, PSMD5,
PSMD6, PSMD7, PSMD7-DT, PSMD8, PSMD9, PSME1, PSME2, PSME3IP1, PSME4, PSMF1, PSMG1, PSMG2, PSMG3, PSMG3-AS1, PSMG4, PSORS1C1, PSPC1, PSPH, PSRC1, PSTK, PTBP1, PTBP3, PTCD1, PTCD2, PTCD3,
PTCH1, PTDSS1, PTDSS2, PTEN, PTER, PTGER4, PTGES2, PTGES2-DT, PTGES3, PTGR2, PTGR3, PTK2, PTK2B, PTK6, PTK7, PTMA, PTMS, PTOV1, PTOV1-AS1, PTP4A1, PTP4A2, PTP4A3, PTPA, PTPDC1, PTPN1,
PTPN11, PTPN12, PTPN14, PTPN23, PTPN23-DT, PTPN4, PTPN6, PTPRA, PTPRG, PTPRH, PTPRK, PTPRM, PTPRN, PTPRS, PTRH2, PTRHD1, PTTG1, PTTG1IP, PUF60, PUM1, PUM2, PUM3, PURA, PURB, PURG,
PURPL, PUS1, PUS10, PUS7L, PVR, PVT1, PWP1, PWWP2A, PWWP2B, PWWP3A, PXDC1, PXMP2, PXN, PXN-AS1, PXT1, PXYLP1, PYCR1, PYCR2, PYGL, PYM1, PYROXD1, PYROXD2, PYURF, PYY, QARS1,
QDPR, QKI, QNG1, QPCTL, QRICH1, QRSL1, QSER1, QSOX1, QTGAL, QTRT1, QTRT2, R3HCC1, R3HCC1L, R3HDM2, R3HDM2-DT, R3HDML-AS1, RAB10, RAB11A, RAB11FIP1, RAB11FIP2, RAB11FIP3, RAB11FIP4, RAB11FIP5, RAB12, RAB13,
RAB14, RAB15, RAB17, RAB17-DT, RAB18, RAB1A, RAB1B, RAB20, RAB21, RAB22A, RAB24, RAB26, RAB27A, RAB2A, RAB30, RAB30-DT, RAB31, RAB32, RAB33B, RAB33B-AS1, RAB35, RAB3A, RAB3C, RAB3D, RAB3GAP2,
RAB3IL1, RAB40C, RAB42, RAB43, RAB4A, RAB4A-AS1, RAB5A, RAB5B, RAB5C, RAB5IF, RAB6A, RAB7A, RAB8A, RAB9A, RABEP1, RABEP2, RABEPK, RABGAP1, RABGAP1L, RABGAP1L-DT, RABGEF1, RABGGTA, RABGGTB, RABIF, RABL2B,
RABL3, RABL6, RACK1, RAD1, RAD17, RAD18, RAD23A, RAD23B, RAD50, RAD51AP2, RAD51C, RAD52, RAD54B, RAD54L, RAD9A, RAD9B, RADIL, RAF1, RAG1, RALA, RALB, RALBP1, RALGAPA1, RALGAPA2, RALGAPB,
RALGDS, RALGPS1, RALGPS2, RALY, RAMAC, RAMP1, RAN, RANBP1, RANBP10, RANBP2, RANBP3, RANBP3-DT, RANBP6, RANGAP1, RANGRF, RAP1A, RAP1B, RAP1GAP, RAP1GDS1, RAP2A, RAP2B, RAP2C, RAP2C-AS1, RAPGEF6, RARA,
RARB, RARS1, RARS2, RASA1, RASD1, RASGRF1, RASGRF2, RASL10B, RASL11A, RASL11B, RASSF1, RASSF1-AS1, RASSF4, RASSF5, RASSF7, RB1, RB1-DT, RB1CC1, RBAK, RBAK-RBAKDN, RBBP4, RBBP5, RBBP6, RBBP7, RBBP8,
RBBP9, RBFOX2, RBIS, RBKS, RBL2, RBM10, RBM12, RBM12B, RBM12B-DT, RBM14, RBM14-RBM4, RBM15B, RBM18, RBM19, RBM22, RBM25, RBM26, RBM26-AS1, RBM27, RBM27-POU4F3, RBM28, RBM3, RBM33, RBM33-DT, RBM34,
RBM39, RBM4, RBM41, RBM42, RBM45, RBM47, RBM48, RBM4B, RBM5, RBM6, RBM7, RBM8A, RBMS1, RBMX, RBMXL1, RBP4, RBPJ, RBPMS, RBPMS-AS1, RBSN, RC3H1, RC3H1-DT, RC3H2, RCAN1, RCAN3,
RCBTB2, RCC1, RCC1L, RCC2, RCC2-AS1, RCCD1, RCE1, RCHY1, RCL1, RCN2, RCOR1, RCOR2, RDH10, RDH11, RDH14, RECK, RECQL5, REEP4, REEP5, REEP6, REL, REL-DT, RELB, RELCH, RELL1,
RELN, RELT, REPS1, RER1, RERE, RESF1, RESP18, RETREG2, RETREG3, RETSAT, REV1, REV3L, REXO2, REXO4, RF02164, RFC1, RFC2, RFC3, RFC4, RFC5, RFESD, RFFL, RFNG, RFT1, RFWD3,
RFX1, RFX2, RFX3, RFXANK, RFXAP, RGCC, RGL1, RGL2, RGMB, RGMB-AS1, RGN, RGP1, RGR, RGS14, RGS2, RGS3, RGS5, RGS6, RGS9, RGS9BP, RHBDF1, RHBDF2, RHBG, RHCE, RHEB,
RHEBL1, RHEX, RHOA, RHOB, RHOBTB1, RHOBTB3, RHOC, RHOF, RHOG, RHOT1, RHOT2, RHOV, RIBC1, RIC1, RIC8A, RIC8B, RICTOR, RIDA, RIF1, RIGI, RILP, RIMOC1, RIMS3, RIN1, RING1,
RINT1, RIOK1, RIOK2, RIOK3, RIOX1, RIPK1, RIPK2, RIPK4, RIT1, RITA1, RLF, RLIG1, RLIM, RMDN1, RMDN2, RMDN3, RMI1, RMI2, RMND1, RMND5A, RMND5B, RMP24, RMP64, RMRP, RN7SK,
RN7SKP114, RN7SKP175, RN7SKP92, RN7SL1, RN7SL2, RN7SL3, RN7SL346P, RN7SL356P, RN7SL444P, RN7SL521P, RN7SL525P, RN7SL621P, RN7SL736P, RN7SL774P, RNA5SP146, RNA5SP155, RNA5SP158, RNA5SP19, RNA5SP21, RNA5SP283, RNA5SP60, RNASE11, RNASE4, RNASEH1, RNASEH1-DT,
RNASEH2A, RNASEH2C, RNASEK, RNASEK-C17orf49, RNASET2, RND1, RND2, RND3, RNF10, RNF103, RNF103-CHMP3, RNF11, RNF111, RNF113A, RNF114, RNF115, RNF122, RNF123, RNF126, RNF128, RNF13, RNF130, RNF138, RNF139, RNF139-DT,
RNF14, RNF141, RNF144B, RNF145, RNF149, RNF157-AS1, RNF166, RNF168, RNF169, RNF170, RNF181, RNF185, RNF187, RNF19A, RNF19B, RNF215, RNF216, RNF220, RNF24, RNF26, RNF31, RNF34, RNF38, RNF39, RNF4,
RNF41, RNF43, RNF44, RNF5, RNF6, RNF7, RNF8, RNFT2, RNGTT, RNPC3, RNPC3-DT, RNPEPL1, RNPS1, RNU1-1, RNU1-2, RNU11, RNU12, RNU2-17P, RNU2-2, RNU2-4P, RNU2-63P, RNU4-1, RNU4-2, RNU4ATAC, RNU5A-1

Factor: DRAP1 (DR1 associated protein 1)
